Latrodectus hesperus: curated Gene Ontology annotations
Source: UniProt-GOA
Evidence codes: EXP inferred from experiment; ISS sequence or structural similarity

extracellular region (cellular component, GO:0005576)
- V9QFH5 (Alpha-latrotoxin associated low molecular weight protein): located in, ISS
- P0DJE3 (Alpha-latrotoxin-Lhe1a): located in, EXP PMID:22001442
- P0DJE7 (Delta-latroinsectotoxin-Lhe1a): located in, EXP PMID:22001442
- V9QEI7 (Alpha-latrotoxin associated low molecular weight protein 2): located in, ISS
